# TRPM7

Organism: Homo sapiens
Source: miEAA, miRTarBase mature

microRNAs (74):
- hsa-miR-626
- hsa-miR-6746-5p
- hsa-miR-645
- hsa-miR-6131
- hsa-miR-4659b-5p
- hsa-miR-6890-3p
- hsa-miR-196b-3p
- hsa-miR-3940-5p
- hsa-miR-6774-5p
- hsa-miR-6876-3p
- hsa-miR-3159
- hsa-miR-5590-5p
- hsa-miR-4423-5p
- hsa-miR-372-5p
- hsa-miR-383-5p
- hsa-miR-148b-5p
- hsa-miR-1290
- hsa-miR-4722-5p
- hsa-miR-1827
- hsa-miR-4772-3p
- hsa-miR-4507
- hsa-miR-4524a-3p
- hsa-miR-9-5p
- hsa-miR-302a-5p
- hsa-miR-4768-3p
- hsa-miR-6843-3p
- hsa-miR-4284
- hsa-miR-10a-5p
- hsa-miR-3663-5p
- hsa-miR-4433a-3p
- hsa-miR-21-5p
- hsa-miR-23a-5p
- hsa-miR-3929
- hsa-miR-4797-5p
- hsa-miR-6071
- hsa-miR-7160-5p
- hsa-miR-23b-5p
- hsa-miR-6893-5p
- hsa-miR-4478
- hsa-miR-93-3p
- hsa-miR-6808-5p
- hsa-miR-6501-5p
- hsa-miR-4659a-5p
- hsa-miR-6771-3p
- hsa-miR-6848-3p
- hsa-miR-4776-3p
- hsa-miR-1304-3p
- hsa-miR-3614-5p
- hsa-miR-6879-3p
- hsa-miR-665
- hsa-miR-34b-3p
- hsa-miR-6771-5p
- hsa-miR-4494
- hsa-miR-4499
- hsa-miR-3692-5p
- hsa-miR-940
- hsa-miR-371a-5p
- hsa-miR-5580-3p
- hsa-miR-4649-3p
- hsa-miR-3672
- hsa-miR-6874-3p
- hsa-miR-6773-3p
- hsa-miR-6884-5p
- hsa-miR-6839-3p
- hsa-miR-8055
- hsa-miR-6500-3p
- hsa-miR-635
- hsa-miR-4716-5p
- hsa-miR-744-3p
- hsa-miR-485-5p
- hsa-miR-6864-3p
- hsa-miR-6828-3p
- hsa-miR-129-5p
- hsa-miR-3185
